Gene set: negative regulation of chromosome organization
Species: Homo sapiens
Database: Harmonizome dataset GO Biological Process Annotations 2023
Description: Any process that stops, prevents or reduces the frequency, rate or extent of chromosome organization. (Gene Ontology, GO_2001251)
Link: http://amigo.geneontology.org/amigo/term/GO_2001251
Set type: biological process
Association: gene-biological process associations from curated gene annotations
Measurement: association by literature curation

Genes (9):
TOP2A, TERF2IP, TERF2, SUB1, SETMAR, ESPL1, WAPL, ERCC4, ERCC1
